# Cul4-RING E3 ubiquitin ligase complex

Organism: Schizosaccharomyces pombe
Source: Gene Ontology annotations
Aspect: cellular component
Evidence codes: EXP inferred from experiment; IBA biological aspect of ancestor; IDA direct assay; ISS sequence or structural similarity

A ubiquitin ligase complex in which a cullin from the Cul4 family and a RING domain protein form the catalytic core; substrate specificity is conferred by an adaptor protein.

Genes annotated directly (7):
- cdt2 (WD repeat protein Cdt2): part of, IDA PMID:16252005
- cul4 (CLRC complex subunit, cullin 4): part of, EXP PMID:33574613; IBA
- dca7 (WD repeat-containing protein): part of, ISS
- ddb1 (protein Ddb1): part of, EXP PMID:33574613
- iqw1 (WD repeat-containing protein): part of, IBA
- wdr21 (WD-repeat family protein wdr21): part of, IBA
- wdr70 (WD repeat-containing protein): part of, IDA (existence overlaps DNA damage response) PMID:27098497

Further genes annotated to more specific terms (5):
- clr4 (histone lysine H3-K9 methyltransferase (Suv39) Clr4)
- raf1 (CLRC ubiquitin ligase complex WD repeat subunit Raf1/Dos1)
- raf2 (CLRC ubiquitin ligase complex subunit Raf2)
- rbx1 (SCF ubiquitin ligase complex subunit Rbx1)
- rik1 (CLRC ubiquitin ligase complex WD repeat protein Rik1)

Identifier: GO:0080008
Parent terms: is a cullin-RING ubiquitin ligase complex
Child terms with annotated genes: CLRC complex (6)
